5'-flap endonuclease activity
Homo sapiens, Gene Ontology annotations

Catalysis of the cleavage of a 5' flap structure in DNA, but not other DNA structures; processes the 5' ends of Okazaki fragments in lagging strand DNA synthesis.

Identifier: GO:0017108
Synonyms: 5' flap endonuclease activity
Parent terms: is a DNA endonuclease activity, producing 5'-phosphomonoesters; is a flap endonuclease activity
Aspect: molecular function
Evidence codes: EXP inferred from experiment; IBA biological aspect of ancestor; IDA direct assay; IEA electronic annotation; IMP mutant phenotype; TAS traceable author statement

Genes annotated directly (7):
- EXO1 (exonuclease 1): enables, IBA
- SLX1A (structure-specific endonuclease subunit SLX1A): enables, IDA PMID:19596235; IDA PMID:19596236; IEA; IBA
- FEN1 (flap structure-specific endonuclease 1): enables, IMP PMID:11986308; IDA PMID:18995831; IMP PMID:8621570; TAS; 2 more
- DNA2 (DNA replication helicase/nuclease 2): enables, IDA PMID:16595799; IDA PMID:16595800; IDA PMID:18995831; IDA PMID:20019387; 4 more
- MGME1 (mitochondrial genome maintenance exonuclease 1): enables, EXP PMID:27220468; IBA
- GEN1 (GEN1 structure-specific endonuclease): enables, IDA PMID:26578604; IBA; IEA
- FAN1 (FANCD2 and FANCI associated nuclease 1): enables, IDA PMID:20603015; IDA PMID:20603016; IDA PMID:20603073; IDA PMID:24981866; 1 more

Complexes and other annotated entities (1):
- SLX1-SLX4 structure-specific endonuclease complex: enables, IDA PMID:19596236
